Organism: Homo sapiens
Source: Enrichr library CellMarker 2024
Set type: marker genes of a cell type
Resource: http://bio-bigdata.hrbmu.edu.cn/CellMarker/

Genes (51):
- BCAR1 (BCAR1 scaffold protein, Cas family member)
- BMPR1A (bone morphogenetic protein receptor type 1A)
- CAV1 (caveolin 1)
- CD209 (CD209 molecule)
- CD34 (CD34 molecule)
- CD93 (CD93 molecule)
- CDH5 (cadherin 5)
- CLDN5 (claudin 5)
- CX3CL1 (C-X3-C motif chemokine ligand 1)
- EDN1 (endothelin 1)
- EGFL7 (EGF like domain multiple 7)
- ERG (ETS transcription factor ERG)
- ETS1 (ETS proto-oncogene 1, transcription factor)
- ETV2 (ETS variant transcription factor 2)
- F8 (coagulation factor VIII)
- FGFR2 (fibroblast growth factor receptor 2)
- FLII (FLII actin remodeling protein)
- FLT1 (fms related receptor tyrosine kinase 1)
- FOXC2 (forkhead box C2)
- FOXP1 (forkhead box P1)
- GATA2 (GATA binding protein 2)
- HIF1A (hypoxia inducible factor 1 subunit alpha)
- HYAL2 (hyaluronidase 2)
- ICAM1 (intercellular adhesion molecule 1)
- IL3RA (interleukin 3 receptor subunit alpha)
- INSR (insulin receptor)
- ITGB3 (integrin subunit beta 3)
- KDR (kinase insert domain receptor)
- LYVE1 (lymphatic vessel endothelial hyaluronan receptor 1)
- MCAM (melanoma cell adhesion molecule)
- NECTIN2 (nectin cell adhesion molecule 2)
- NELL1 (neural EGFL like 1)
- NFATC1 (nuclear factor of activated T cells 1)
- NOS3 (nitric oxide synthase 3)
- NT5E (5'-nucleotidase ecto)
- PDGFRA (platelet derived growth factor receptor alpha)
- PECAM1 (platelet and endothelial cell adhesion molecule 1)
- PLCG1 (phospholipase C gamma 1)
- PLVAP (plasmalemma vesicle associated protein)
- PROM1 (prominin 1)
- PTPRC (protein tyrosine phosphatase receptor type C)
- S1PR1 (sphingosine-1-phosphate receptor 1)
- SELE (selectin E)
- TAL1 (TAL bHLH transcription factor 1, erythroid differentiation factor)
- TEK (TEK receptor tyrosine kinase)
- THBD (thrombomodulin)
- THY1 (Thy-1 cell surface antigen)
- TNFRSF17 (TNF receptor superfamily member 17)
- TSPAN7 (tetraspanin 7)
- VCAM1 (vascular cell adhesion molecule 1)
- VWF (von Willebrand factor)

Gene set: Endothelial Cell Undefined Human
